Organism: Candida parapsilosis CDC317
Source: Gene Ontology annotations
Aspect: cellular component
Evidence codes: IEA electronic annotation

Genes annotated directly (1):
- CPAR2_204410 (uncharacterized protein): part of, IEA

GO term: DNA recombinase auxiliary factor complex
A protein complex that binds to a recombinase and incrseases its activity.
Identifier: GO:0120231
Synonyms: DNA recombinase accessory factor complex; DNA recombinase activator complex
Parent terms: is a enzyme activator complex
